Organism: Homo sapiens
Source: ChEA3 tissue library, liver
Content: genes co-expressed with the factor in samples of this tissue

Co-expressed genes (300):
NDOR1, SBF1, SCAF1, TRIM28, DHX37, HCFC1, ZNF282, CIZ1, RAVER1, NELFB, IRAK1, LONP1, TMEM250, DDX54, POLD1, CACTIN, ZNF628, DHX30, VARS1, PPP6R1, RAB35, ABHD16B, ATAD3A, KHSRP, SNAPC4,
ZNF335, NACC1, AP5Z1, PCNX3, ATP13A1, U2AF2, INTS1, CAPN15, UPF1, MAP3K10, CHERP, GATAD2A, ZNF598, GCN1, DDX49, MED24, NCOR2, EIF4G1, ZNF707, ZNF865, RTEL1, DGKZ, PITPNM1, PTBP1, TBC1D10B,
SCRIB, DCAF15, TMEM201, ZNF579, GNB2, FBRSL1, RABL6, TRAF7, CAD, ZNF777, APC2, SETD1A, SH3GL1, BAG6, RPS6KA4, RP11-958N24.1, INCENP, XRCC3, TSSK5P, HMGXB3, VPS18, EHMT2, ESS2, RBM15B, USP5,
ARHGAP39, MED22, RECQL4, BRPF1, RPL8, PRRC2A, MAP1S, NCLN, DVL1, MAP2K2, MICALL1, CIC, MAFG, ZMYND19, CTDP1, SENP3, MYBBP1A, CENPB, TAF6, TOR4A, TCOF1, NOC2L, PNPLA6, STRN4, HSF1,
TONSL, PKN1, DDX23, SF3A2, NUP188, NPLOC4, CSNK1G2, PTPN23, DVL2, CEP131, KLHL17, LRFN4, SF3A1, GTF2F1, BOP1, TIGD5, PLEC, STIP1, DNAJC5, C19orf47, AP1B1, BRF1, USP19, ANAPC2, MAP7D1,
PLEKHM2, WDR4, EVI5L, PKN3, RPAP1, UBE2M, ADRM1, TRIM11, SNRNP200, CCDC9, DNAAF5, DAZAP1, SNX8, TBL3, MED25, NOC4L, PSMD3, SLC52A2, RBM42, PES1, HNRNPUL1, ABCF1, CHAF1A, SACK1H, RPTOR,
CAPN10, SPINDOC, ARFGAP1, PIK3R2, IP6K1, PGAM5, XPO6, DCTN1, ULK1, ZNF142, YBX1, QSOX2, PPAN-P2RY11, KIF18B, CARD10, DDX41, RFX1, NOP2, HNRNPM, TSSK6, MAF1, AXIN1, ZNF213, FARSA, CTB-50L17.10,
POLR2A, FKBP8, COLGALT1, SAMD4B, LARP1, EIF3B, ANKRD52, SH3BP5L, BICRA, CDK16, NCAPH2, FOXM1, MIER2, LSM14B, GSK3A, LMNB2, CCDC97, RNF40, MED26, ATAD3B, ZBTB17, TRMT61A, RANGAP1, NOTCH1, TKT,
GRIN2D, PHF19, SART1, PPP1R37, ANKRD13B, ZYX, PLOD3, INPP5E, SMARCA4, E4F1, DOHH, WIZ, ARHGDIA, AP2A1, E2F1, TRIM65, RNF44, TAF4, NCKAP5L, METTL13, ZNF384, ZNF787, MTA1, GTF3C5, PRMT2IP,
DHX16, DOT1L, DHX34, TRABD, HNRNPAB, CHTF18, PRPF6, NCDN, SGTA, BRD9, MYO19, PWWP2B, ABL1, NELFA, KIAA0930, CDT1, CDC25B, CBX2, KLC2, MEX3D, PPM1G, MYBL2, FXR2, ELF4, PLCB3,
CBX4, TAOK2, PRPF8, ENTREP3, PRPF19, TPD52L2, PSMD2, TWNK, PAK4, SLC25A6, GAS2L1, PFAS, DPY19L2P5, SART3, CSNK1D, NOL6, CABIN1, JADE2, ARHGEF18, HGS, CPSF1, RBM10, CCT7, SRM, TRAF2,
SAMD1, ZNF319, PIP5K1C, KRABD3, RABEP2, EFTUD2, LETM1, UHRF1, GTPBP3, PIAS4, CRTC1, PIEZO1, IMPDH1, SBNO2, FLYWCH2, SPATA2, FBXO41, PKD1, KMT5C, FBXL19, PKD1P1, DNM2, UCK2, TBKBP1, TRAF3

Transcription factor: GMEB2 (glucocorticoid modulatory element binding protein 2)
